positive regulation of type B pancreatic cell development
Homo sapiens, Gene Ontology annotations

Any process that activates or increases the frequency, rate or extent of pancreatic B cell development.

Identifier: GO:2000078
Synonyms: positive regulation of pancreatic B cell development; positive regulation of pancreatic beta cell development
Parent terms: is a positive regulation of cell development; is a positive regulation of epithelial cell differentiation; is a positive regulation of multicellular organismal process; is a regulation of type B pancreatic cell development
Regulates: positively regulates type B pancreatic cell development
Aspect: biological process
Evidence codes: IEA electronic annotation; ISS sequence or structural similarity

Genes annotated directly (3):
- BAD (BCL2 associated agonist of cell death): involved in, ISS
- NKX6-1 (NK6 homeobox 1): involved in, ISS
- RFX3 (regulatory factor X3): involved in, IEA; ISS PMID:20413507
